# endochitinase activity

Organism: Saccharomyces cerevisiae S288C
Source: Gene Ontology annotations
Aspect: molecular function
Evidence codes: EXP inferred from experiment; IDA direct assay; IEA electronic annotation

Catalysis of the hydrolysis of nonterminal (1->4)-beta linkages of N-acetyl-D-glucosamine (GlcNAc) polymers of chitin and chitodextrins. Typically, endochitinases cleave randomly within the chitin chain.

Genes annotated directly (4):
- CRH1 (transglycosylase): enables, EXP PMID:23919454; IEA
- UTR2 (chitin transglycosylase UTR2): enables, EXP PMID:23919454; IEA
- CTS1 (chitinase): enables, IDA PMID:6799506; IEA
- CTS2 (putative chitinase): enables, IDA PMID:37150231; IEA

Identifier: GO:0008843
Synonyms: 1,4-beta-poly-N-acetylglucosaminidase; chitinase; chitodextrinase; poly-beta-glucosaminidase
Parent terms: is a chitinase activity
